# lymphomagenesis

Organism: Homo sapiens
Source: Harmonizome dataset GeneRIF Biological Term Annotations
Set type: biological term
Association: gene-biological term associations from literature-supported statements describing functions of genes
Measurement: association by literature curation

Genes (83):
- BBC3 (BCL2 binding component 3)
- MIR28 (microRNA 28)
- RASGRP1 (RAS guanyl releasing protein 1)
- JAG2 (jagged canonical Notch ligand 2)
- FOXP1 (forkhead box P1)
- PRDM1 (PR/SET domain 1)
- MALT1 (MALT1 paracaspase)
- PTPN1 (protein tyrosine phosphatase non-receptor type 1)
- NOTCH1 (notch receptor 1)
- C1orf56 (chromosome 1 open reading frame 56)
- CCND1 (cyclin D1)
- PTTG1 (PTTG1 regulator of sister chromatid separation, securin)
- BACH2 (BACH transcriptional regulator 2)
- ZBTB17 (zinc finger and BTB domain containing 17)
- DLX5 (distal-less homeobox 5)
- TNFAIP3 (TNF alpha induced protein 3)
- CXCL8 (C-X-C motif chemokine ligand 8)
- HACE1 (HECT domain and ankyrin repeat containing E3 ubiquitin protein ligase 1)
- ID3 (inhibitor of DNA binding 3)
- NFKB1 (nuclear factor kappa B subunit 1)
- BCL6 (BCL6 transcription repressor)
- PELI1 (pellino E3 ubiquitin protein ligase 1)
- MYD88 (MYD88 innate immune signal transduction adaptor)
- IKBKB (inhibitor of nuclear factor kappa B kinase subunit beta)
- DDX6 (DEAD-box helicase 6)
- VDR (vitamin D receptor)
- MYC (MYC proto-oncogene, bHLH transcription factor)
- DLC1 (DLC1 Rho GTPase activating protein)
- MIR202 (microRNA 202)
- RIPK1 (receptor interacting serine/threonine kinase 1)
- STK11 (serine/threonine kinase 11)
- TNF (tumor necrosis factor)
- STAT5A (signal transducer and activator of transcription 5A)
- MIR17 (microRNA 17)
- ZFP36 (ZFP36 zinc finger CCCH-type)
- MIR155 (microRNA 155)
- XRCC1 (X-ray repair cross complementing 1)
- IL10 (interleukin 10)
- MCTS1 (MCTS1 re-initiation and release factor)
- MIR17HG (miR-17-92a-1 cluster host gene)
- NR4A1 (nuclear receptor subfamily 4 group A member 1)
- MIR618 (microRNA 618)
- ATM (ATM serine/threonine kinase)
- CXCL12 (C-X-C motif chemokine ligand 12)
- FBXO11 (F-box protein 11)
- NME1 (NME/NM23 nucleoside diphosphate kinase 1)
- BIRC3 (baculoviral IAP repeat containing 3)
- CTLA4 (cytotoxic T-lymphocyte associated protein 4)
- PATZ1 (POZ/BTB and AT hook containing zinc finger 1)
- ATR (ATR checkpoint kinase)
- TNFSF10 (TNF superfamily member 10)
- KMT2A (lysine methyltransferase 2A)
- HIF1A (hypoxia inducible factor 1 subunit alpha)
- CXCR5 (C-X-C motif chemokine receptor 5)
- CD79B (CD79b molecule)
- PCDH10 (protocadherin 10)
- TNFRSF10A (TNF receptor superfamily member 10a)
- IGH (immunoglobulin heavy locus)
- CDKN1A (cyclin dependent kinase inhibitor 1A)
- TRAF2 (TNF receptor associated factor 2)
- H2AX (H2A.X variant histone)
- TRAF3 (TNF receptor associated factor 3)
- CXCR4 (C-X-C motif chemokine receptor 4)
- BCL11B (BCL11 transcription factor B)
- BCL2 (BCL2 apoptosis regulator)
- SOCS1 (suppressor of cytokine signaling 1)
- ALOX5 (arachidonate 5-lipoxygenase)
- DLEC1 (DLEC1 cilia and flagella associated protein)
- AICDA (activation induced cytidine deaminase)
- STAT3 (signal transducer and activator of transcription 3)
- AKT2 (AKT serine/threonine kinase 2)
- CDKN1C (cyclin dependent kinase inhibitor 1C)
- CDKN1B (cyclin dependent kinase inhibitor 1B)
- FOXO1 (forkhead box O1)
- CTCF (CCCTC-binding factor)
- TXLNA (taxilin alpha)
- TNFSF13B (TNF superfamily member 13b)
- TP53 (tumor protein p53)
- RHEB (Ras homolog, mTORC1 binding)
- PAX5 (paired box 5)
- PTK6 (protein tyrosine kinase 6)
- NFKB2 (nuclear factor kappa B subunit 2)
- DNMT3B (DNA methyltransferase 3 beta)
